# Intermediate B Cell, Lambda Light Chain CL0000785

Organism: Homo sapiens
Source: Enrichr library Azimuth Cell Types 2021
Set type: marker genes of a cell type
Resource: https://azimuth.hubmapconsortium.org/

Genes (10):
MS4A1, CD22, IGHM, CD79A, IGLC3, TNFRSF13B, IGLC2, BANK1, IGHD, TNFRSF13C
